Organism: Homo sapiens
Source: DGIdb

Targets (4):
- APOBEC3F (apolipoprotein B mRNA editing enzyme catalytic subunit 3F): DTC
- APOBEC3G (apolipoprotein B mRNA editing enzyme catalytic subunit 3G): DTC
- GMNN (geminin DNA replication inhibitor): DTC
- IDH1 (isocitrate dehydrogenase (NADP(+)) 1): DTC

Compound: NSC-158389
